GO term: tRNA binding
Species: Candida tropicalis MYA-3404
Database: Gene Ontology annotations
Description: Binding to a transfer RNA.
Identifier: GO:0000049
Parent terms: is a RNA binding
Aspect: molecular function
Evidence codes: IEA electronic annotation

Genes annotated directly: enables, IEA (5):
CTRG_00893, ARC1, MSF1, GCN2, FRS2
